spleen (part 1 of 6)
Mus musculus, Alliance of Genome Resources curated wild-type expression

Identifier: EMAPA:18767
Parent terms: is a hemolymphoid system gland; part of hemolymphoid system; part of immune system
Child terms with annotated genes: spleen capsule (28); spleen pulp (91); spleen smooth muscle (1); spleen trabeculum (24); spleen marginal zone (7); spleen marginal sinus (3); spleen vascular element (6)
Aspect: anatomical structure

Genes expressed here (3419):
- Zmiz2: (TS28, knock-in reporter) PMID:24194600
- Dapk1: (TS28, western) PMID:11485996; (TS28, northern) PMID:11485996
- Iqgap1: (TS28, northern) PMID:15457341
- Gabra4: (TS28, RT-PCR)
- Phka2: (TS28, knock-in reporter) PMID:24194600
- Wnt1: (TS28, RT-PCR) PMID:18800919; (TS28, RT-PCR)
- Plaur (plasminogen activator, urokinase receptor): (TS28, RT-PCR) PMID:11154109
- Prpf6: (TS28, knock-in reporter) PMID:24194600
- D11Pas27: (TS28, RT-PCR) PMID:12383505
- Rgs2: (TS28, RT-PCR)
- Nme1 (NME/NM23 nucleoside diphosphate kinase 1): (TS28, northern) PMID:9881672; (TS28, northern) PMID:12383506; 1 more
- Peg12: (TS28, RT-PCR) PMID:11779183
- Tead3: (TS28, northern) PMID:9169843; (TS28, northern) PMID:9502435; 1 more
- Rimkla: (TS28, RT-PCR) PMID:21454531; (TS28, northern) PMID:21454531
- Mbd5: (TS28, knock-in reporter) PMID:25001218
- Sema3f: (TS28, northern) PMID:9875739
- Ankk1: (TS28, RT-PCR) PMID:19853839; (TS28, western) PMID:19853839
- Nfkb1: (TS27, RT-PCR) PMID:8138038; (TS28, RT-PCR) PMID:8138038
- Stk17b: (TS28, RNA in situ) PMID:16517594
- 1700028K03Rik: (TS28, RT-PCR) PMID:30746471
- Foxo4: (TS28, northern) PMID:10880363
- Inpp5f: (TS28, northern) PMID:15964807
- Wdr46: (TS28, RT-PCR) PMID:15112104
- Gnb1l: (TS28, northern) PMID:11350118; (TS28, RT-PCR) PMID:14614146
- Mmrn2: (TS28, RT-PCR) PMID:14996434
- Col5a1: (TS25, northern) PMID:15579311
- Igk-J: (TS28, northern) PMID:9032278
- Sema5a: (TS28, northern) PMID:8817451; (TS28, RT-PCR); 1 more
- Sf3a2: (TS28, RT-PCR) PMID:11602354; (TS28, RNase protection) PMID:8541848
- Irf8: (TS28, knock-in reporter) PMID:24194600
- Ppbp: (TS28, knock-in reporter) PMID:24194600
- Lrrfip1 (leucine rich repeat (in FLII) interacting protein 1): (TS28, RT-PCR) PMID:26586428
- Hip1r: (TS28, northern) PMID:10613908; (TS28, western) PMID:10613908
- Laptm5: (TS28, northern) PMID:8661146; (TS28, RT-PCR)
- Trpc5: (TS28, knock-in reporter) PMID:24194600
- P4hb (prolyl 4-hydroxylase, beta polypeptide): (TS28, knock-in reporter) PMID:24194600
- Cenph: (TS28, RT-PCR) PMID:10488063
- Ppp2r5a: (TS24, RNA in situ) PMID:15226823; (TS28, northern) PMID:15095873
- Eif1b: (TS28, knock-in reporter) PMID:24194600
- Nefh: (TS28, RT-PCR)
- Triqk: (TS28, RT-PCR) PMID:18828657
- Kcnq4: (TS28, RT-PCR) PMID:16207888
- Crk: (TS28, RNase protection) PMID:12894221; (TS28, western) PMID:7478571; 1 more
- Stk16: (TS28, northern) PMID:9712705; (TS28, northern) PMID:9878782
- Meis3: (TS28, northern) PMID:8950991
- Edf1 (endothelial differentiation-related factor 1): (TS28, northern) PMID:11587857
- Slc7a3: (TS28, RT-PCR) PMID:36528691
- Mtfr2: (TS28, northern) PMID:20568109; (TS28, RT-PCR) PMID:20568109
- Tet1: (TS28, RT-PCR) PMID:20639862
- Ltf: (TS24, immunohistochemistry) PMID:10098524; (TS28, RT-PCR) PMID:15222482; 1 more
- Fdxacb1: (TS28, knock-in reporter) PMID:24194600
- Nfe2l2: (TS28, northern) PMID:7726861; (TS28, northern) PMID:8943040
- Prkx: (TS28, RT-PCR) PMID:10729225
- Pskh1 (protein serine kinase H1): (TS28, RT-PCR) PMID:15537664; (TS28, knock-in reporter) PMID:24194600
- Chmp4b: (TS28, western) PMID:25698751
- Angptl4: (TS28, RT-PCR) PMID:15112104; (TS28, northern) PMID:10698685; 1 more
- Ppp6r2: (TS28, knock-in reporter) PMID:24194600
- Rspo1: (TS28, knock-in reporter) PMID:24194600
- Tgm2: (TS28, RT-PCR) PMID:15857675
- Itga2 (integrin alpha 2): (TS28, RT-PCR)
- Cftr: (TS28, RT-PCR) PMID:1377165
- Sebox: (TS28, RT-PCR) PMID:18753614
- Atp23: (TS26, RT-PCR) PMID:35682694; (TS26, western) PMID:35682694; 1 more
- Grk5: (TS28, knock-in reporter) PMID:24194600; (TS28, knock-in reporter); 2 more
- Pomc: (TS28, RT-PCR) PMID:21050473
- Irf9: (TS28, RT-PCR)
- Slc27a1 (solute carrier family 27 (fatty acid transporter), member 1): (TS28, northern) PMID:9671728
- Nr1h3: (TS28, knock-in reporter) PMID:24194600
- Has2: (TS28, northern) PMID:8798545
- Lyn: (TS28, western) PMID:7589891; (TS28, RT-PCR)
- Carm1: (TS28, northern) PMID:10381882
- Itpr1: (TS28, RT-PCR) PMID:11860456
- Ptgdr (prostaglandin D receptor): (TS28, knock-in reporter) PMID:24194600
- Irgm1: (TS28, RT-PCR)
- Rack1: (TS28, western) PMID:23212600
- Bmp3: (TS28, northern) PMID:1460021
- Trdmt1: (TS28, RNase protection) PMID:9425235
- Fbxo38: (TS28, northern) PMID:14729953
- Snx12 (sorting nexin 12): (TS28, western) PMID:22109349
- Mcam: (TS28, knock-in reporter) PMID:24194600
- Gpr20: (TS28, knock-in reporter) PMID:24194600
- Sqstm1: (TS28, RT-PCR)
- Daam2: (TS28, RT-PCR) PMID:26272686
- Mlx: (TS28, knock-in reporter) PMID:24194600
- Coro7: (TS28, western) PMID:21130766
- Prox1: (TS28, RT-PCR) PMID:21705651; (TS28, immunohistochemistry) PMID:21705651
- Abcd4: (TS28, northern) PMID:10504404; (TS28, northern) PMID:9738957
- Trpm5: (TS27, RT-PCR) PMID:10915772
- Calhm2: (TS28, knock-in reporter) PMID:24194600
- Gnb3: (TS28, RT-PCR) PMID:8858601
- St6gal2: (TS28, RT-PCR) PMID:12966079
- Cnot2: (TS28, western) PMID:21741365
- Tbc1d4: (TS28, knock-in reporter) PMID:24194600; (TS28, northern) PMID:11829485
- Tpi1: (TS28, northern) PMID:2891503
- H3f3b: (TS28, knock-in reporter) PMID:24194600; (TS28, RT-PCR) PMID:26159997
- Adgre5 (adhesion G protein-coupled receptor E5): (TS28, knock-in reporter); (TS28, RT-PCR)
- Hectd1: (TS28, RT-PCR) PMID:31301385
- Col11a2: (TS28, RT-PCR) PMID:15112104
- Mrpl3: (TS28, RT-PCR) PMID:32376682
- mt-Nd3: (TS28, RT-PCR)
- Vpreb1a: (TS28, RT-PCR) PMID:8625987
- Elovl4: (TS28, RT-PCR) PMID:15028285
- Dad1: (TS28, RT-PCR)
- Psd: (TS28, RT-PCR) PMID:16707115
- Coasy: (TS28, northern) PMID:11980892
- Lamb3: (TS28, RT-PCR)
- Cript: (TS28, knock-in reporter) PMID:24194600
- Dppa3: (TS28, northern) PMID:11900980
- Frzb: (TS28, northern) PMID:9118218; (TS28, RT-PCR); 1 more
- Rpl6: (TS25, northern) PMID:7537974; (TS28, northern) PMID:7537974; 2 more
- Ccne1: (TS28, western) PMID:10380928
- Litaf: (TS28, northern) PMID:15025820
- Dcc: (TS28, RT-PCR) PMID:8570174
- Tgfb3: (TS28, northern) PMID:2206556; (TS28, northern) PMID:2375595
- D11Pas14: (TS28, RT-PCR) PMID:12383505
- Vegfa: (TS28, western) PMID:41015105; (TS28, RT-PCR); 1 more
- Derl3: (TS28, northern) PMID:11422294
- Gab1 (growth factor receptor bound protein 2-associated protein 1): (TS28, western) PMID:30154213
- Tox2: (TS28, RT-PCR) PMID:15496829
- Zim1: (TS28, northern) PMID:10196374; (TS27, RT-PCR) PMID:10196374
- Adora1: (TS28, knock-in reporter) PMID:24194600
- St3gal4: (TS28, northern) PMID:9184827; (TS28, RT-PCR) PMID:10381338; 1 more
- H2-T23: (TS28, RT-PCR) PMID:18416856
- Syngr1 (synaptogyrin 1): (TS28, RNA in situ) PMID:9760194; (TS28, northern) PMID:9760194
- Aspm: (TS24, RNA in situ) PMID:12351193; (TS28, northern) PMID:12351193
- Nck1: (TS28, northern) PMID:9737977; (TS28, western) PMID:12808099
- Cd5l (CD5 antigen-like): (TS26, northern) PMID:9611252
- Sufu: (TS28, northern) PMID:10531011; (TS28, western) PMID:14611647
- Slc24a5 (solute carrier family 24, member 5): (TS28, knock-in reporter) PMID:24194600
- AY036118: (TS28, RT-PCR) PMID:11740862
- Cdca5: (TS28, knock-in reporter) PMID:24194600
- Dip2a: (TS28, RT-PCR) PMID:26605542; (TS28, RT-PCR) PMID:20861081
- Rsl1d1: (TS28, northern) PMID:17158916
- Rcan2: (TS28, RT-PCR) PMID:25783055
- Vrk2: (TS25, RT-PCR) PMID:12782311; (TS24, RT-PCR) PMID:12782311; 1 more
- Kcnip2: (TS28, RT-PCR) PMID:16112838
- Nrdc: (TS28, RT-PCR) PMID:21574244
- H2-K1: (TS28, RT-PCR) PMID:18416856; (TS28, RT-PCR) PMID:15112104
- Impact (impact, RWD domain protein): (TS26, RT-PCR) PMID:32324833
- Foxp1: (TS28, knock-in reporter) PMID:24194600; (TS28, northern) PMID:11358962
- Mir486: (TS28, northern) PMID:20142475
- Nipal3: (TS28, northern) PMID:19738379
- Pax8: (TS27, RNase protection) PMID:9205117
- Adcy7: (TS28, knock-in reporter); (TS28, RT-PCR)
- Popdc3: (TS28, knock-in reporter) PMID:24194600
- Notch1: (TS28, RT-PCR); (TS27, northern) PMID:1426644; 5 more
- Nr2c2: (TS28, RT-PCR)
- Nkx1-2: (TS28, northern) PMID:10681422
- Rras2: (TS28, RT-PCR) PMID:22535521
- Veph1: (TS28, RT-PCR) PMID:15388229
- Thra: (TS28, knock-in reporter) PMID:24194600
- Lmnb1: (TS28, RT-PCR)
- Zdhhc8: (TS28, RT-PCR) PMID:14614146
- Izumo1r: (TS28, northern) PMID:11111049; (TS28, RT-PCR) PMID:11111049
- Sstr4: (TS28, RT-PCR)
- Lipa: (TS28, northern) PMID:8725147; (TS28, immunohistochemistry) PMID:8725147
- Becn1: (TS28, western) PMID:14657337
- Nxf7 (nuclear RNA export factor 7): (TS28, RT-PCR) PMID:11566096
- Rab17: (TS28, western) PMID:22291024
- Btbd18: (TS28, RT-PCR) PMID:28292424
- Mlf1 (myeloid leukemia factor 1): (TS28, western) PMID:15116101
- Slc46a3: (TS28, knock-in reporter) PMID:24194600
- Efemp2: (TS28, northern) PMID:10380882; (TS28, knock-in reporter); 1 more
- Irf6: (TS28, RT-PCR) PMID:21574244
- Ocrl: (TS28, northern) PMID:9593760
- Hmox2 (heme oxygenase 2): (TS28, western) PMID:37480265
- Parp8: (TS28, knock-in reporter) PMID:24194600
- Cul9: (TS28, western) PMID:21487039
- Lta: (TS28, knock-in reporter) PMID:24194600; (TS28, RT-PCR) PMID:8138038; 1 more
- Raet1a: (TS28, RT-PCR) PMID:10894171
- Cyp3a11: (TS27, RT-PCR) PMID:22154759; (TS28, RT-PCR) PMID:22154759; 2 more
- Pum1: (TS28, RT-PCR) PMID:16009965
- Man1a2: (TS25, RNA in situ) PMID:17121831; (TS28, RNA in situ) PMID:17121831; 3 more
- Whamm: (TS28, knock-in reporter) PMID:24194600
- Timp1 (tissue inhibitor of metalloproteinase 1): (TS28, RT-PCR) PMID:11988080; (TS28, northern) PMID:11052264; 1 more
- Gata3: (TS28, RT-PCR) PMID:14512296
- Cfap206: (TS28, RT-PCR) PMID:32376681
- Txnrd2: (TS28, RT-PCR) PMID:14614146
- Epc1: (TS28, northern) PMID:9735366
- Zfp768: (TS28, immunohistochemistry) PMID:40133474
- Nek3: (TS28, northern) PMID:10393247
- Slc22a5: (TS28, RT-PCR) PMID:11010964
- Rad1 (RAD1 checkpoint DNA exonuclease): (TS28, knock-in reporter) PMID:24194600; (TS28, northern) PMID:9660799
- Tspo2: (TS28, RNA in situ) PMID:19729679; (TS27, RNA in situ) PMID:19729679; 1 more
- Cfap276: (TS28, RT-PCR) PMID:31199454
- Mocs2: (TS28, RT-PCR) PMID:27138983
- Hba: (TS28, northern) PMID:8838797
- Rtkn2: (TS28, RT-PCR) PMID:11740862
- Hspg2: (TS28, RT-PCR)
- Col6a1: (TS28, northern) PMID:17334655
- Gpr137b: (TS28, knock-in reporter) PMID:24194600
- H2-Ab1: (TS28, RT-PCR) PMID:31202927
- Ppp1r9b: (TS28, knock-in reporter) PMID:24194600
- Rassf10 (Ras association (RalGDS/AF-6) domain family (N-terminal) member 10): (TS27, RT-PCR) PMID:32047266; (TS28, RT-PCR) PMID:32047266; 1 more
- Rock1: (TS28, northern) PMID:8772201
- Cpxm1: (TS28, northern) PMID:10073577
- Snx15: (TS28, knock-in reporter) PMID:24194600; (TS28, western) PMID:26115702; 1 more
- Sytl1: (TS28, RT-PCR) PMID:11243866
- Dcaf10: (TS28, knock-in reporter) PMID:24194600
- Syne3: (TS28, RT-PCR) PMID:22826121; (TS28, knock-in reporter) PMID:24194600
- Midn: (TS28, northern) PMID:10974535
- Dscaml1: (TS28, northern) PMID:12051741
- Taf1: (TS28, RT-PCR) PMID:22842574
- Ccr2: (TS28, RT-PCR)
- Akt2: (TS28, western) PMID:20665729; (TS28, RT-PCR) PMID:12783884; 1 more
- Gnpda2: (TS28, knock-in reporter) PMID:24194600
- Ephb3: (TS28, northern) PMID:7478528
- E2f4: (TS28, RT-PCR) PMID:15537664; (TS28, northern) PMID:7958925
- Map4k4: (TS28, northern) PMID:9135144
- Cdc7: (TS28, northern) PMID:9722556; (TS28, western) PMID:9722556
- Adamts10: (TS28, northern) PMID:15355968; (TS28, RT-PCR) PMID:15112104
- Raet1c: (TS28, RT-PCR) PMID:10894171
- Sms: (TS28, northern) PMID:9467015
- Meis2: (TS28, northern) PMID:8950991; (TS28, RT-PCR) PMID:9337137
- Cd38: (TS28, western) PMID:12403647; (TS28, RT-PCR) PMID:12403647; 1 more
- Stk36: (TS28, northern) PMID:18600476
- Hbb-bh1: (TS28, northern) PMID:7512369; (TS28, RT-PCR) PMID:18800919
- Edn2: (TS28, knock-in reporter) PMID:24194600
- Drd4: (TS28, RT-PCR)
- Cd8b1: (TS28, RT-PCR) PMID:16943360; (TS28, RT-PCR)
- Hira: (TS28, RNase protection) PMID:9063745; (TS28, northern) PMID:9063745; 2 more
- Agrp: (TS28, RT-PCR) PMID:15537664
- Sult2b1 (sulfotransferase family, cytosolic, 2B, member 1): (TS28, RT-PCR) PMID:12639899
- Igh-V7183: (TS28, RT-PCR)
- Cd177: (TS26, northern) PMID:9611252
- Ccnd2: (TS24, western) PMID:12502747; (TS28, northern) PMID:7965043; 1 more
- Pik3ip1: (TS28, northern) PMID:17475214
- Map2k4: (TS28, northern) PMID:7997269
- Lpar1: (TS28, northern) PMID:11313151; (TS28, northern) PMID:8922387; 2 more
- Akt1: (TS27, western) PMID:16287854; (TS28, western) PMID:20665729; 3 more
- Mmp2: (TS28, northern) PMID:1373140
- Wdr36: (TS28, knock-in reporter) PMID:24194600
- Samd1: (TS26, RT-PCR) PMID:36810619; (TS24, RT-PCR) PMID:36810619
- Prdx3: (TS28, RT-PCR)
- Tnfsf13: (TS28, RT-PCR) PMID:28911883; (TS28, western) PMID:24444792
- Nck2: (TS28, western) PMID:12808099; (TS28, northern) PMID:9737977
- Man1a: (TS28, northern) PMID:17121831
- Dab2: (TS28, northern) PMID:10340473
- Mrpl40 (mitochondrial ribosomal protein L40): (TS28, RT-PCR) PMID:14614146
- Etl4: (TS28, northern) PMID:26678520
- Psmc5: (TS28, northern) PMID:9173976; (TS28, northern) PMID:8598193
- Hpn: (TS28, northern) PMID:9395459; (TS28, RT-PCR) PMID:12744720
- Mir92-1 (microRNA 92-1): (TS28, RT-PCR) PMID:17597072
- Cxcl14: (TS28, RT-PCR) PMID:38338930
- Tfcp2: (TS28, western) PMID:8157699; (TS28, RT-PCR) PMID:8157699
- Mdm2: (TS28, RT-PCR) PMID:8660994; (TS28, RT-PCR); 2 more
- St3gal2: (TS28, northern) PMID:9184827; (TS27, northern) PMID:9184827; 1 more
- Gsn: (TS28, northern) PMID:7720072; (TS28, western) PMID:9819354
- Wnk1: (TS28, RNA in situ) PMID:23451271
- Ncoa4: (TS28, western) PMID:20354146; (TS28, RT-PCR) PMID:20354146; 1 more
- Ndufb11: (TS28, northern) PMID:16962385
- Noc4l: (TS28, RT-PCR) PMID:28012024
- Gdi2 (GDP dissociation inhibitor 2): (TS28, northern) PMID:7543319
- Gfap: (TS28, nuclease S1) PMID:7637576; (TS28, northern) PMID:7637576; 1 more
- Cib1: (TS28, northern) PMID:17975111; (TS28, northern) PMID:10051332
- Gpx4: (TS28, RT-PCR) PMID:25313597; (TS28, RT-PCR) PMID:16458079; 2 more
- Vegfc: (TS28, northern) PMID:9012504
- Myo9a: (TS28, northern) PMID:10409426
- Serpinb9: (TS28, northern) PMID:9182575
- Gpr34: (TS28, RT-PCR) PMID:16338117
- Smyd3: (TS28, northern) PMID:16805913
- Tm9sf4 (transmembrane 9 superfamily member 4): (TS28, western) PMID:38719197
- Pcyt1a: (TS28, RT-PCR) PMID:12842190; (TS28, northern) PMID:12842190
- Nol6 (nucleolar protein family 6 (RNA-associated)): (TS28, immunohistochemistry) PMID:11895476; (TS28, western) PMID:11895476
- Fzd6: (TS28, RT-PCR) PMID:18800919; (TS28, RT-PCR)
- Sfxn5: (TS28, knock-in reporter) PMID:24194600
- Prkcd: (TS28, RT-PCR)
- Zfp354c: (TS28, northern) PMID:10786630
- Stat5a: (TS28, RT-PCR)
- Mtmr2: (TS28, RT-PCR); (TS28, knock-in reporter)
- Chd3 (chromodomain helicase DNA binding protein 3): (TS28, northern) PMID:9407065
- Sorl1: (TS28, northern) PMID:9726247; (TS24, RNA in situ) PMID:9510025
- Enkd1: (TS28, RT-PCR) PMID:15537664
- Ret: (TS28, northern) PMID:8306871; (TS28, RT-PCR); 3 more
- Trmt1l: (TS28, northern) PMID:17198746; (TS28, RT-PCR) PMID:17198746
- Ranbp10: (TS28, RT-PCR) PMID:15537664
- Klf4: (TS28, RNase protection) PMID:10330488
- Mknk2: (TS28, northern) PMID:9155017
- Mir185: (TS28, RT-PCR) PMID:17597072
- Slk: (TS28, northern) PMID:8346215; (TS28, northern) PMID:9808774
- Mafa: (TS28, RT-PCR) PMID:14680841
- Erap1: (TS28, RT-PCR); (TS28, knock-in reporter)
- Grik5: (TS28, RT-PCR)
- Foxb2: (TS28, RNase protection) PMID:7689224
- Snrpa1: (TS28, northern) PMID:12036604
- S1pr4 (sphingosine-1-phosphate receptor 4): (TS28, northern) PMID:11443127; (TS28, RT-PCR)
- Irs3: (TS28, northern) PMID:9348224
- Mapk8ip3: (TS28, northern) PMID:10629060; (TS28, western) PMID:10629060
- Dock11: (TS28, knock-in reporter) PMID:24194600
- Mcrs1: (TS28, knock-in reporter) PMID:24194600
- Cldn4: (TS28, RT-PCR) PMID:20844758
- Adamts5: (TS28, RT-PCR); (TS28, knock-in reporter)
- Polq: (TS28, northern) PMID:15542845; (TS28, RT-PCR) PMID:15542845
- Rln1: (TS28, knock-in reporter) PMID:24194600
- Igh-8: (TS28, RT-PCR)
- Itga6: (TS28, RT-PCR)
- Cacng3: (TS28, RT-PCR)
- Tmprss2: (TS28, RT-PCR) PMID:16428450; (TS28, RT-PCR) PMID:20152175
- Bard1: (TS28, northern) PMID:9798686
- Kpna3: (TS28, western) PMID:21479251
- Sgsm3: (TS28, northern) PMID:17509819
- Mbnl2 (muscleblind like splicing factor 2): (TS28, northern) PMID:12915312
- Slc22a8 (solute carrier family 22 (organic anion transporter), member 8): (TS28, RT-PCR) PMID:19417012
- Mir3099: (TS28, RT-PCR) PMID:21466694
- Mat2a (methionine adenosyltransferase 2A): (TS28, knock-in reporter) PMID:24194600; (TS28, RT-PCR) PMID:30265288
- F2rl1: (TS28, RT-PCR) PMID:20152175; (TS28, knock-in reporter) PMID:24194600
- Ntng2: (TS28, northern) PMID:11804778
- Gm45188: (TS28, RT-PCR) PMID:34861058
- Synj2 (synaptojanin 2): (TS28, RT-PCR) PMID:9442075
- Dnttip1: (TS28, knock-in reporter) PMID:24194600
- Ranbp2: (TS28, knock-in reporter) PMID:24194600; (TS28, RT-PCR) PMID:11353387
- Slc6a13: (TS28, RT-PCR)
- Xdh: (TS28, RT-PCR) PMID:27914912
- Bid: (TS28, RT-PCR); (TS28, western) PMID:17955375; 1 more
- Sulf1: (TS28, RT-PCR) PMID:17593974
- Fbxl22: (TS28, knock-in reporter) PMID:24194600
- Rasa3: (TS28, knock-in reporter) PMID:24194600
- Cxcr3 (C-X-C motif chemokine receptor 3): (TS28, RT-PCR)
- Dglucy: (TS28, RT-PCR) PMID:28266638; (TS28, western) PMID:28266638
- Mpzl1: (TS28, RT-PCR) PMID:17440960; (TS28, knock-in reporter) PMID:24194600
- Il11ra2: (TS28, RT-PCR) PMID:9073505; (TS28, RT-PCR) PMID:8973540; 1 more
- Nfib: (TS28, northern) PMID:9056636
- Sptbn1: (TS28, northern) PMID:1467942
- Epas1: (TS28, knock-in reporter) PMID:24194600; (TS28, northern) PMID:9178256
- Tmem97: (TS28, knock-in reporter) PMID:24194600
- Cnr2: (TS28, RT-PCR); (TS28, RT-PCR) PMID:20837524
- Rhbdf1: (TS28, northern) PMID:8838797
- Cdk4: (TS28, northern) PMID:9052931
- Gp9: (TS28, knock-in reporter) PMID:24194600
- Capn5: (TS28, RT-PCR)
- Cyp2f2: (TS28, RT-PCR) PMID:12745259
- Smc2: (TS28, RT-PCR)
- Bcor: (TS28, northern) PMID:17344103; (TS28, RT-PCR) PMID:17344103
- Prr15l: (TS28, knock-in reporter) PMID:24194600
- Plxnd1 (plexin D1): (TS28, northern) PMID:12412018
- Vamp7: (TS28, northern) PMID:10564831
- Etv6: (TS28, northern) PMID:9250681
- Ackr3: (TS28, northern) PMID:16940167
- Pdk1: (TS28, RT-PCR) PMID:31202927; (TS28, knock-in reporter) PMID:24194600
- Flrt1: (TS28, northern) PMID:16872596
- Alg2 (ALG2 alpha-1,3/1,6-mannosyltransferase): (TS28, knock-in reporter) PMID:24194600
- Ctdspl: (TS28, knock-in reporter) PMID:24194600
- Gm20544 (predicted gene 20544): (TS28, RT-PCR) PMID:36134711
- Bzw2: (TS28, knock-in reporter) PMID:24194600
- Sco2: (TS28, northern) PMID:20864674
- Axin1: (TS28, RT-PCR) PMID:9230313; (TS28, northern) PMID:9230313
- Scin: (TS28, western) PMID:9819354
- Usp22: (TS28, northern) PMID:16378762; (TS28, RNA in situ) PMID:16378762
- Dnaaf2: (TS28, RT-PCR) PMID:31107948
- Psd3: (TS28, RT-PCR) PMID:16707115
- Tbx1: (TS28, RT-PCR) PMID:14614146
- Gm2a: (TS28, northern) PMID:7713516; (TS28, northern) PMID:7980537
- Bltp1 (bridge-like lipid transfer protein family member 1): (TS28, knock-in reporter) PMID:24194600
- Gpr155: (TS28, RT-PCR) PMID:20537985
- Nat2: (TS28, western) PMID:15872051
- Tfdp2: (TS28, northern) PMID:9000141
- Phc1: (TS28, northern) PMID:9009205; (TS28, western) PMID:9571155
- Hras (Hras proto-oncogene, GTPase): (TS28, RT-PCR) PMID:28117393
- Nos2: (TS28, RT-PCR)
- Scara5: (TS28, western) PMID:23499552; (TS28, northern) PMID:23499552; 1 more
- Gm19656: (TS28, RT-PCR) PMID:34861058
- Cep20: (TS28, RT-PCR) PMID:33686659; (TS28, western) PMID:33686659
- Ccnb2: (TS28, northern) PMID:8375336
- Zfp90: (TS28, northern) PMID:7576184; (TS28, RT-PCR) PMID:7576184
- Slc33a1: (TS28, northern) PMID:10570973
- Tnfrsf12a: (TS28, northern) PMID:10551889
- Epb41l1: (TS28, knock-in reporter) PMID:24194600
- Acox1: (TS27, RT-PCR) PMID:22154759; (TS28, RT-PCR) PMID:22154759; 2 more
- Dap3: (TS28, northern) PMID:11017876
- Sds: (TS28, RT-PCR) PMID:15757516
- H2-Ob: (TS28, northern) PMID:8774363
- Mib1: (TS28, northern) PMID:16061358
- Il1r1: (TS28, RT-PCR) PMID:8953518
- Calu: (TS28, northern) PMID:14980715; (TS28, northern) PMID:9218460
- Pam16: (TS28, immunohistochemistry) PMID:12704206
- Clca2: (TS28, RT-PCR); (TS28, RT-PCR) PMID:19210762
- Aco1: (TS28, RT-PCR) PMID:23135277
- Kcnj2: (TS28, RT-PCR)
- Ptma (prothymosin alpha): (TS28, knock-in reporter) PMID:24194600
- Redrum: (TS28, RT-PCR) PMID:29237115
- Svep1: (TS28, knock-in reporter) PMID:24194600
- Bin1: (TS28, northern) PMID:8782822
- Tuba3b: (TS28, RT-PCR) PMID:34326397
- Zbtb22: (TS28, RT-PCR) PMID:15112104
- Araf: (TS24, northern) PMID:1690378; (TS28, northern) PMID:1690378
- Trerf1: (TS28, northern) PMID:12556907
- Arhgef12: (TS28, knock-in reporter) PMID:24194600
- Suv39h2 (suppressor of variegation 3-9 2): (TS28, northern) PMID:11094092
- B3gnt5: (TS28, RNA in situ) PMID:11384981; (TS28, northern) PMID:11384981
- Th: (TS24, immunohistochemistry) PMID:23454479
- Cd99l2 (CD99 antigen-like 2): (TS28, RT-PCR) PMID:12706889; (TS28, northern) PMID:12706889
- Chd2: (TS28, RT-PCR) PMID:16810678
- Dyrk1a: (TS28, RT-PCR) PMID:11159515; (TS28, RT-PCR) PMID:8975710; 1 more
- Fgf18: (TS28, northern) PMID:9742123
- Ttc3: (TS28, northern) PMID:9603993; (TS28, RT-PCR) PMID:9603993
- Dnmt3l: (TS28, northern) PMID:12787504; (TS28, RT-PCR) PMID:11306809
- Rbm4b: (TS28, knock-in reporter) PMID:24194600
- Ltbr: (TS28, northern) PMID:8586432; (TS28, RT-PCR)
- Bag1 (BCL2-associated athanogene 1): (TS28, RT-PCR)
- Tbrg1: (TS28, northern) PMID:7654366
- Igdcc3: (TS28, northern) PMID:11486040; (TS28, RT-PCR) PMID:9922388
- Emilin2 (elastin microfibril interfacer 2): (TS28, RT-PCR) PMID:14996434
- Cox7c: (TS28, northern) PMID:9615220
- Psd2: (TS28, RT-PCR) PMID:16707115
- Tldc2: (TS28, RT-PCR) PMID:26668325
- Palb2: (TS28, knock-in reporter) PMID:24194600
- Uchl1: (TS28, RT-PCR)
- Hars1: (TS28, RT-PCR)
- Ptgir: (TS28, RT-PCR)
- Rgl2: (TS28, RT-PCR); (TS28, RT-PCR) PMID:15112104
- Tead4: (TS28, northern) PMID:8920920
- Ung (uracil DNA glycosylase): (TS28, northern) PMID:10871356
- Men1: (TS28, northern) PMID:9893060; (TS28, northern) PMID:10341092; 3 more
- Grk6: (TS28, northern) PMID:10506199
- Nagk: (TS28, northern) PMID:10824116
- Tns1: (TS28, northern) PMID:9087448; (TS28, western) PMID:9087448
- Golga5: (TS28, knock-in reporter) PMID:24194600
- Ext2: (TS28, northern) PMID:9232192
- Zfp64: (TS28, RT-PCR) PMID:18430783; (TS28, northern) PMID:18430783
- Fzd4: (TS28, knock-in reporter) PMID:24194600; (TS28, RT-PCR) PMID:18800919
- Htt: (TS28, RT-PCR) PMID:15200234
- Safb: (TS28, RT-PCR) PMID:15798188
- Chst3: (TS28, RT-PCR); (TS28, knock-in reporter)
- Nr3c1: (TS28, western) PMID:9843504; (TS28, RT-PCR) PMID:17431699; 2 more
- Abcb7: (TS28, northern) PMID:16467350; (TS28, northern) PMID:9143506
- Abcd1: (TS28, northern) PMID:10504404
- Ap4e1: (TS28, knock-in reporter) PMID:24194600
- Ppp2r3d: (TS28, northern) PMID:9927208; (TS28, northern) PMID:18715506
- Vasp: (TS28, western) PMID:10069337
- Bmp6: (TS28, northern) PMID:1460021
- H2-D1: (TS28, RT-PCR) PMID:18416856; (TS28, RT-PCR)
- Dsg2: (TS28, RT-PCR) PMID:12787123
- Ube2q1: (TS28, RT-PCR) PMID:23108111
- Sptb: (TS28, northern) PMID:1467942
- Camp: (TS28, RT-PCR) PMID:9148921
- Sarm1: (TS28, RT-PCR) PMID:17724133
- Srrt: (TS28, northern) PMID:18086880; (TS28, RT-PCR) PMID:18086880
- Lgals3bp: (TS28, RT-PCR)
- Mthfd2l: (TS28, RT-PCR) PMID:24733394
- Apoe: (TS28, RT-PCR)
- Slain1: (TS28, RT-PCR) PMID:20563991
- Dynlt1b (dynein light chain Tctex-type 1B): (TS28, northern) PMID:9185665
- Pkd2l2: (TS28, RT-PCR)
- Gfod1: (TS28, knock-in reporter) PMID:24194600
- Rnf11: (TS28, northern) PMID:10673045; (TS28, RT-PCR) PMID:21574244
- Fth1: (TS28, knock-in reporter) PMID:24194600
- Strn3: (TS28, knock-in reporter) PMID:24194600
- Tfap4: (TS28, western) PMID:16924111; (TS28, northern) PMID:16924111
- Elmo2: (TS28, RT-PCR) PMID:31521773
- Nmt2: (TS28, northern) PMID:15753093
- Rsad1 (radical S-adenosyl methionine domain containing 1): (TS28, knock-in reporter) PMID:24194600
- Lmbr1l: (TS28, knock-in reporter); (TS28, RT-PCR)
- Tec: (TS28, RNase protection) PMID:10343129
- Osbpl5: (TS28, RT-PCR) PMID:27399837; (TS28, RT-PCR) PMID:12102730; 1 more
- Sox9: (TS28, RT-PCR)
- Cd3e: (TS28, immunohistochemistry) PMID:17628549; (TS28, immunohistochemistry) PMID:22786774; 3 more
- Tada1: (TS28, knock-in reporter) PMID:24194600
- Pon1: (TS28, RT-PCR); (TS28, RT-PCR) PMID:12840045
- Arhgap32: (TS28, western) PMID:17663722
- Gcdh: (TS28, RT-PCR)
- Clgn: (TS28, RT-PCR)
- Ifng: (TS27, RT-PCR) PMID:8138038; (TS28, RT-PCR) PMID:8138038; 1 more
- Itgb4: (TS28, RT-PCR)
- Pik3r1: (TS28, northern) PMID:7542745
- Agpat1: (TS28, knock-in reporter) PMID:24194600
- Adm: (TS28, RT-PCR) PMID:24123312; (TS28, northern) PMID:9808778
- Tnfrsf22 (tumor necrosis factor receptor superfamily, member 22): (TS28, RT-PCR) PMID:12102730
- Bhlhe41: (TS28, RT-PCR) PMID:12657651; (TS28, western) PMID:30988352
- Nsf: (TS27, western) PMID:37113766
- Wnt5b: (TS28, RT-PCR) PMID:18800919
- Tab3: (TS28, RT-PCR) PMID:17431699
- Vamp8: (TS28, knock-in reporter) PMID:24194600
- Ncoa5: (TS25, northern) PMID:11113208; (TS28, knock-in reporter) PMID:24194600
- Esrra: (TS28, knock-in reporter); (TS28, knock-in reporter) PMID:24194600; 2 more
- Cnot1: (TS28, western) PMID:21741365
- Tbc1d24: (TS28, RT-PCR) PMID:26668325
- Pax7 (paired box 7): (TS28, RT-PCR) PMID:9016952
- Tlnrd1: (TS28, northern) PMID:11247670
- Zic3 (zinc finger protein of the cerebellum 3): (TS28, RNase protection) PMID:8557628
- Bcam: (TS28, northern) PMID:10630290
- Frg1: (TS28, northern) PMID:9166581
- Slc39a3: (TS28, northern) PMID:14525987
- Entpd5: (TS28, western) PMID:10506756; (TS28, northern) PMID:10506756
- Neat1: (TS28, northern) PMID:17270048; (TS28, RNA in situ) PMID:21444682
- Nampt: (TS28, knock-in reporter) PMID:24194600
- Vwf: (TS28, RT-PCR) PMID:16956626; (TS28, RNA in situ) PMID:16956626
- AY074887: (TS28, RT-PCR) PMID:16963447; (TS28, western) PMID:16963447
- Wnt6: (TS28, RT-PCR) PMID:18800919
- H4c9: (TS27, RT-PCR) PMID:21605641; (TS28, RT-PCR) PMID:21605641
- L3mbtl2: (TS28, northern) PMID:14597177; (TS28, northern) PMID:22770845
- Ncoa2: (TS28, RT-PCR) PMID:19043588; (TS28, northern) PMID:8643509; 1 more
- Nron: (TS28, northern) PMID:16141075; (TS28, RT-PCR) PMID:16141075
- Son: (TS28, northern) PMID:9185665
- Ccr7: (TS28, RT-PCR) PMID:14512296; (TS28, RT-PCR); 1 more
- Gpc1: (TS28, northern) PMID:7657705
- Mir7-2 (microRNA 7-2): (TS28, RT-PCR) PMID:17597072; (TS28, northern) PMID:29887379
- Prpf31: (TS28, RT-PCR) PMID:21283520
- Nrgn: (TS28, RT-PCR) PMID:20693275
- Panx2 (pannexin 2): (TS28, RT-PCR) PMID:31202927
- Wnt5a: (TS28, RT-PCR) PMID:18800919; (TS28, RT-PCR)
- Usp10: (TS28, RT-PCR)
- Thbd (thrombomodulin): (TS28, knock-in reporter) PMID:24194600; (TS28, immunohistochemistry) PMID:28306049
- Prickle2 (prickle planar cell polarity protein 2): (TS28, RT-PCR) PMID:17868671
- Tlk2: (TS28, northern) PMID:10455159
- Phf12: (TS28, northern) PMID:11390640
- Cdk5rap3: (TS28, RT-PCR) PMID:30635284; (TS28, western) PMID:30635284
- C030029H13Rik: (TS28, RT-PCR) PMID:16901643
- Magi3: (TS28, RT-PCR) PMID:15652357
- Fcnb: (TS26, northern) PMID:9611252; (TS27, RT-PCR) PMID:15950722; 1 more
- Ncoa6: (TS27, RNA in situ) PMID:10681503
- Fabp3: (TS28, RT-PCR) PMID:31202927
- Olr1 (oxidized low density lipoprotein (lectin-like) receptor 1): (TS28, RT-PCR) PMID:18474940
- Cyp8b1 (cytochrome P450, family 8, subfamily b, polypeptide 1): (TS28, RT-PCR) PMID:12745259
- Lmod1: (TS28, RT-PCR) PMID:22157009
- Ctnnb1 (catenin beta 1): (TS28, RT-PCR)
- Zfp219: (TS28, western) PMID:36076959; (TS28, RT-PCR) PMID:36076959; 1 more
- Ca9: (TS28, RT-PCR) PMID:15385577; (TS28, western) PMID:15385577
- Gprc5a: (TS28, northern) PMID:15677768
- Fastkd5: (TS28, knock-in reporter) PMID:24194600
- Kifc5b: (TS28, RT-PCR) PMID:10775188
- Fgfr2: (TS28, northern) PMID:8382556
- Ccn5: (TS24, immunohistochemistry) PMID:18481203
- Sez6 (seizure related gene 6): (TS28, RT-PCR) PMID:9073173
- Id3: (TS28, RT-PCR) PMID:8139914; (TS28, northern) PMID:2000388
- Dact2 (dishevelled-binding antagonist of beta-catenin 2): (TS28, northern) PMID:16881060
- Ptk7: (TS28, northern) PMID:15019986
- Pcdh18: (TS28, knock-in reporter) PMID:24194600; (TS28, northern) PMID:11716507
- Bmx: (TS27, RT-PCR) PMID:9373244; (TS28, northern) PMID:9373244; 2 more
- Plin4: (TS28, knock-in reporter) PMID:24194600
- Htr7: (TS28, RT-PCR)
- Mmrn1: (TS28, RT-PCR) PMID:14996434
- Dcps: (TS28, knock-in reporter) PMID:24194600
- Mapk8ip1: (TS28, northern) PMID:9235893
- Cd163: (TS28, knock-in reporter) PMID:24194600
- Ndst2: (TS28, RT-PCR) PMID:11087757
- Rhpn2: (TS28, RT-PCR) PMID:31202927
- Stk10: (TS28, northern) PMID:8956278
- Hk1: (TS28, RT-PCR) PMID:32152094; (TS26, RT-PCR) PMID:32152094; 1 more
- Tcf3: (TS28, northern) PMID:8001124
- Sox2ot: (TS28, RT-PCR) PMID:19767420
- Cd9: (TS28, western) PMID:8838570
- Spry2: (TS28, northern) PMID:10074434
- Flvcr1 (feline leukemia virus subgroup C cellular receptor 1): (TS28, RT-PCR) PMID:18258918; (TS28, RT-PCR) PMID:23187127; 1 more
- Ada: (TS28, RT-PCR)
- Lmo2: (TS28, northern) PMID:9736723
- Ice2: (TS28, northern) PMID:11297529
- Pkd2: (TS28, western) PMID:10409293
- Chrac1: (TS28, knock-in reporter) PMID:24194600
- Syt13: (TS28, RT-PCR) PMID:11171101
- Snapin: (TS28, knock-in reporter) PMID:24194600
- Itgam: (TS28, immunohistochemistry) PMID:23499552
- Supt4a: (TS28, northern) PMID:8786137
- Dicer1: (TS28, northern) PMID:11889553; (TS28, northern) PMID:15613470; 1 more
